Organism: Sus scrofa
Source: Gene Ontology annotations
Aspect: biological process
Evidence codes: IBA biological aspect of ancestor; IDA direct assay; IEA electronic annotation

Genes annotated directly (4):
- ADM (adrenomedullin): involved in, IBA; IEA
- ADM2 (adrenomedullin 2): involved in, IBA
- ADM5 (adrenomedullin 5 (putative)): involved in, IDA PMID:18434369; IBA
- TRPV5 (transient receptor potential cation channel subfamily V member 5): involved in, IEA

Further genes annotated to more specific terms (1):
- HAS2 (hyaluronan synthase 2)

GO term: regulation of urine volume
Any process that modulates the amount of urine excreted from the body over a unit of time.
Identifier: GO:0035809
Synonyms: regulation of urinary volume; regulation of urine flow
Parent terms: is a renal system process; is a regulation of body fluid levels
Child terms with annotated genes: positive regulation of urine volume (1)
